Organism: Homo sapiens
Source: miEAA, GO Annotations indirect mature

microRNAs (37):
- hsa-miR-4485-5p
- hsa-miR-660-3p
- hsa-miR-6722-5p
- hsa-miR-1307-3p
- hsa-miR-23a-5p
- hsa-miR-939-3p
- hsa-miR-6791-3p
- hsa-miR-377-3p
- hsa-miR-6884-5p
- hsa-miR-1228-3p
- hsa-miR-4279
- hsa-miR-4478
- hsa-miR-4722-3p
- hsa-miR-6783-3p
- hsa-miR-6742-3p
- hsa-miR-1343-3p
- hsa-miR-1976
- hsa-miR-6890-3p
- hsa-miR-6829-3p
- hsa-miR-383-3p
- hsa-miR-7977
- hsa-miR-1304-3p
- hsa-miR-342-3p
- hsa-miR-6747-3p
- hsa-miR-24-3p
- hsa-miR-1281
- hsa-miR-5693
- hsa-miR-3929
- hsa-miR-2276-3p
- hsa-miR-6741-3p
- hsa-miR-6727-3p
- hsa-miR-891a-3p
- hsa-miR-485-5p
- hsa-miR-4284
- hsa-miR-23b-5p
- hsa-miR-4638-5p
- hsa-miR-6852-5p

microRNA set: DNA 5'-adenosine monophosphate hydrolase activity (GO:0033699)
